Organism: Mus musculus
Source: MSigDB 2026.2.Mm, Reactome pathways

Members (30):
Hgf Fn1 Lama4 Crkl Col11a1 Crk Itga2 Col2a1 Megf11 Rap1a Rapgef1 Grb2 Tns3 Rac1 Src Col24a1 Ptk2 Col3a1 Col27a1 Tns4 Col5a3 Col5a2 Col5a1 Itga3 Dock7
Col11a2 Itgb1 Rap1b Met Gab1

Gene set: REACTOME_MET_PROMOTES_CELL_MOTILITY
MET promotes cell motility
Exact source: R-MMU-8875878
